# epithelial basement membrane dystrophy

Organism: Drosophila melanogaster
Source: Alliance of Genome Resources disease annotations
Evidence codes: IEA electronic annotation

An epithelial and subepithelial dystrophy that is characterized by sheet-like areas of basement membrane originating from the basal epithelial cells of the corneal epithelium and extending superficially into the epithelium.

Associated genes (1):
- mfas (midline fasciclin): implicated via orthology, IEA based on TGFBI (Hsa)

Identifier: DOID:0060447
Synonyms: anterior basement membrane corneal dystrophy; Cogan corneal dystrophy; corneal dystrophy, Cogan type; Corneal Dystrophy, Map-Dot-Fingerprint Type; EBMD; map-dot-fingerprint dystrophy of cornea
Parent terms: is a autosomal dominant disease; is a Cogan syndrome; is a epithelial and subepithelial dystrophy
